# prefoldin complex (GO:0016272)

Organism: Homo sapiens
Source: miEAA, GO Annotations indirect mature

microRNAs (33):
- hsa-miR-193b-3p
- hsa-miR-520g-3p
- hsa-miR-155-5p
- hsa-miR-3658
- hsa-miR-7-2-3p
- hsa-miR-541-5p
- hsa-miR-122-5p
- hsa-miR-26b-5p
- hsa-miR-615-3p
- hsa-miR-3919
- hsa-miR-5688
- hsa-miR-210-3p
- hsa-miR-3936
- hsa-miR-4662a-3p
- hsa-miR-5692a
- hsa-miR-93-3p
- hsa-miR-320a-3p
- hsa-miR-503-3p
- hsa-miR-1-3p
- hsa-miR-7-1-3p
- hsa-miR-106b-5p
- hsa-miR-92a-3p
- hsa-miR-505-3p
- hsa-miR-6504-3p
- hsa-miR-338-5p
- hsa-miR-649
- hsa-miR-495-3p
- hsa-miR-520h
- hsa-miR-3613-3p
- hsa-miR-3973
- hsa-miR-361-5p
- hsa-miR-4714-3p
- hsa-miR-548at-5p
